intestine (part 3 of 7)
Caenorhabditis elegans, Alliance of Genome Resources curated wild-type expression

A chain of very large cuboidal cells forming a wide central lumen in which food arrives from the posterior pharynx, is digested, and from which waste products proceed to the rectum.  Intestinal rings form in groups of two and four cells surrounding the common lumen; thus the epithelium is only one cell deep at any point, with neighboring cells firmly secured to their neighbors by apical adherens junctions.  These cells have very large nuclei and many large vacuoles, yolk granules, and other inclusions; the latter increase in number and electron density as the animal ages.

Identifier: WBbt:0005772
Parent terms: is a organ; part of digestive tract; part of alimentary system
Child terms with annotated genes: intestinal lumen (1); intestinal cell (220)

Genes expressed here, continued:
- F26H9.5: (Nematoda Life Stage, in situ reporter) PMID:15338614
- F27D4.4: (Nematoda Life Stage, in situ reporter) PMID:17244357
- F28F5.6 (uncharacterized protein): (Nematoda Life Stage, in situ reporter) PMID:15338614
- F34H10.4: (Nematoda Life Stage, in situ reporter) PMID:15338614
- F35D11.3: (Nematoda Life Stage, in situ reporter) PMID:15338614
- F35G12.12 (26S proteasome non-ATPase regulatory subunit 5): (Nematoda Life Stage, in situ reporter) PMID:15338614
- F36A2.7: (adult Ce, in situ reporter) PMID:20226563; (larva Ce, in situ reporter) PMID:20226563
- F36D4.5: (Nematoda Life Stage, in situ reporter) PMID:15338614
- F37B4.10: (adult hermaphrodite Ce, in situ reporter) PMID:22901814; (L3 larva Ce, in situ reporter) PMID:22901814
- F37H8.5: (Nematoda Life Stage, in situ reporter) PMID:15338614; (Nematoda Life Stage, in situ reporter) PMID:21611156
- F38A1.8: (Nematoda Life Stage, in situ reporter) PMID:15338614
- F38E9.1: (Nematoda Life Stage, in situ reporter) PMID:15338614
- F39H11.1: (Nematoda Life Stage, in situ reporter) PMID:15338614
- F40F8.1: (Nematoda Life Stage, in situ reporter) PMID:15338614
- F41C3.8: (Nematoda Life Stage, in situ reporter) PMID:11997343
- F41E6.5: (Nematoda Life Stage, in situ reporter) PMID:15338614
- F42A10.5: (larva Ce, in situ reporter) PMID:20226563; (adult Ce, in situ reporter) PMID:20226563
- F42A10.6: (Nematoda Life Stage, in situ reporter) PMID:17113066; (Nematoda Life Stage, in situ reporter) PMID:15338614
- F42A8.1: (Nematoda Life Stage, RNA in situ) PMID:10611331
- F45D11.14: (Nematoda Life Stage, in situ reporter) PMID:11997343
- F45F2.9 (5'-deoxynucleotidase HDDC2): (Nematoda Life Stage, in situ reporter) PMID:15338614
- F47B7.2: (Nematoda Life Stage, in situ reporter) PMID:15338614
- F49C12.11: (larva Ce, in situ reporter) PMID:20226563; (Nematoda Life Stage, in situ reporter) PMID:15338614; 1 more
- F53A10.2: (Nematoda Life Stage, in situ reporter) PMID:18629017
- F53A9.1 (Spore coat protein): (Nematoda Life Stage, in situ reporter) PMID:15338614
- F53A9.8: (Nematoda Life Stage, in situ reporter) PMID:15338614
- F53B1.2: (Nematoda Life Stage, in situ reporter) PMID:15338614
- F53E10.1: (Nematoda Life Stage, in situ reporter) PMID:15338614
- F53E10.6: (adult Ce, in situ reporter) PMID:20226563; (larva Ce, in situ reporter) PMID:20226563
- F53E4.1: (Nematoda Life Stage, in situ reporter) PMID:15338614
- F53H2.3: (Nematoda Life Stage, RNA in situ) PMID:16854972
- F54D8.6: (Nematoda Life Stage, in situ reporter) PMID:15338614
- F54F2.9: (Nematoda Life Stage, in situ reporter) PMID:17244357
- F54G2.1: (Nematoda Life Stage, in situ reporter) PMID:15338614
- F55G11.2: (Nematoda Life Stage, in situ reporter) PMID:23911329
- F55G11.7: (Nematoda Life Stage, in situ reporter) PMID:17526726
- F56A8.3 (Disease resistance R13L4/SHOC-2-like LRR domain-containing protein;uncharacterized protein): (Nematoda Life Stage, in situ reporter) PMID:25874557; (Nematoda Life Stage, in situ reporter) PMID:24098140
- F57C9.4: (Nematoda Life Stage, in situ reporter) PMID:11997343
- F58B3.4: (Nematoda Life Stage, in situ reporter) PMID:15338614
- faah-1: (Nematoda Life Stage, in situ reporter) PMID:21562563; (Nematoda Life Stage, in situ reporter) PMID:23072806
- fah-1 (Fumarylacetoacetase): (Nematoda Life Stage, in situ reporter) PMID:18227072
- fan-1: (Nematoda Life Stage, in situ reporter) PMID:17244357
- far-3 (Fatty-acid and retinol-binding protein 1): (Nematoda Life Stage, RNA in situ) PMID:18636113; (Nematoda Life Stage, in situ reporter) PMID:15338614; 1 more
- fasn-1: (Nematoda Life Stage, in situ reporter) PMID:21178429
- fat-1: (Nematoda Life Stage, in situ reporter) PMID:24388754
- fat-2: (Nematoda Life Stage, in situ reporter) PMID:15338614
- fat-3: (Nematoda Life Stage, in situ reporter) PMID:12618397
- fat-4: (Nematoda Life Stage, in situ reporter) PMID:24388754
- fat-5: (Nematoda Life Stage, RNA in situ) PMID:17369360; (Nematoda Life Stage, in situ reporter) PMID:29237573; 1 more
- fat-6: (Nematoda Life Stage, in situ reporter) PMID:16839188; (Nematoda Life Stage, RNA in situ) PMID:17369360
- fat-7: (Nematoda Life Stage, in situ reporter) PMID:16839188; (Nematoda Life Stage, in situ reporter) PMID:15338614; 2 more
- fath-1: (Nematoda Life Stage, in situ reporter) PMID:15338614
- fax-1: (Nematoda Life Stage, in situ reporter) PMID:15338614
- fbl-1: (Nematoda Life Stage, in situ reporter) PMID:16120639; (Nematoda Life Stage, in situ reporter) PMID:15556862; 2 more
- fbp-1: (Nematoda Life Stage, in situ reporter) PMID:15338614
- fbxa-57 (pseudo): (Nematoda Life Stage, in situ reporter) PMID:15338614
- fbxc-58: (larva Ce, in situ reporter) PMID:30589496
- fce-1: (Nematoda Life Stage, in situ reporter) PMID:15338614
- fcho-1: (Nematoda Life Stage, in situ reporter) PMID:24098140
- fdr-1: (Nematoda Life Stage, in situ reporter) PMID:15338614
- fdx-2: (Nematoda Life Stage, in situ reporter) PMID:15338614
- fhod-1: (Nematoda Life Stage, in situ reporter) PMID:15338614
- figo-1: (Nematoda Life Stage, in situ reporter) PMID:16049479
- fil-1: (Nematoda Life Stage, in situ reporter) PMID:19416714
- fil-2: (Nematoda Life Stage, in situ reporter) PMID:19416714
- fkb-6: (Nematoda Life Stage, in situ reporter) PMID:17610845
- fkh-2: (Nematoda Life Stage, in situ reporter) PMID:17244357
- fkh-7: (Nematoda Life Stage, in situ reporter) PMID:23586691
- fkh-9 (Forkhead transcription factor fkh-9): (Nematoda Life Stage, in situ reporter) PMID:23586691; (Nematoda Life Stage, in situ reporter) PMID:12568714
- flcn-1: (Nematoda Life Stage, in situ reporter) PMID:23566034
- fln-1 (Calponin-homology (CH) domain-containing protein;FiLamiN (actin binding protein) homolog): (Nematoda Life Stage, in situ reporter) PMID:20707996
- fln-2: (Nematoda Life Stage, in situ reporter) PMID:21799850
- flp-20: (Nematoda Life Stage, in situ reporter) PMID:33378642
- flp-21: (Nematoda Life Stage, in situ reporter) PMID:14555955; (Nematoda Life Stage, in situ reporter) PMID:15338614
- flp-5: (Nematoda Life Stage, in situ reporter) PMID:15338614
- flr-1: (Nematoda Life Stage, in situ reporter) PMID:9751741
- flr-4: (Nematoda Life Stage, in situ reporter) PMID:15647385; (Nematoda Life Stage, in situ reporter) PMID:21518154; 1 more
- fmo-1: (Nematoda Life Stage, in situ reporter) PMID:15716098; (Nematoda Life Stage, in situ reporter) PMID:15338614
- fmo-2: (Nematoda Life Stage, in situ reporter) PMID:29508513; (Nematoda Life Stage, in situ reporter) PMID:15716098; 2 more
- fmo-4: (Nematoda Life Stage, in situ reporter) PMID:15338614
- fmo-5: (Nematoda Life Stage, in situ reporter) PMID:15716098; (Nematoda Life Stage, in situ reporter) PMID:28859089
- folt-1: (Nematoda Life Stage, in situ reporter) PMID:15338614; (Nematoda Life Stage, in situ reporter) PMID:17475669
- fos-1: (adult hermaphrodite Ce, in situ reporter) PMID:22901814; (L3 larva Ce, in situ reporter) PMID:22901814
- fox-1 (Sex determination protein fox-1): (Nematoda Life Stage, in situ reporter) PMID:17923701
- frh-1: (Nematoda Life Stage, in situ reporter) PMID:16293572
- frk-1: (Nematoda Life Stage, in situ reporter) PMID:26358719
- frl-1: (Nematoda Life Stage, in situ reporter) PMID:15338614
- frm-1: (Nematoda Life Stage, in situ reporter) PMID:21448586
- frm-2: (Nematoda Life Stage, in situ reporter) PMID:15338614
- frm-4: (Nematoda Life Stage, in situ reporter) PMID:15338614
- fshr-1 (G-protein coupled receptors family 1 profile domain-containing protein): (Nematoda Life Stage, RNA in situ) PMID:17276913; (Nematoda Life Stage, in situ reporter) PMID:37409228; 1 more
- ftn-1: (Nematoda Life Stage, in situ reporter) PMID:15327944; (Nematoda Life Stage, RNA in situ) PMID:17175555; 4 more
- ftn-2: (Nematoda Life Stage, RNA in situ) PMID:17175555; (Nematoda Life Stage, in situ reporter) PMID:18024960; 1 more
- ftt-2: (Nematoda Life Stage, in situ reporter) PMID:16860373; (Nematoda Life Stage, RNA in situ) PMID:9171285
- fust-1: (all stages Ce, in situ reporter) PMID:27117089; (Nematoda Life Stage, in situ reporter) PMID:15338614
- fzo-1: (Nematoda Life Stage, in situ reporter) PMID:15338614
- gakh-1: (Nematoda Life Stage, in situ reporter) PMID:16049479
- gale-1: (Nematoda Life Stage, in situ reporter) PMID:15338614
- galt-1: (Nematoda Life Stage, in situ reporter) PMID:19858195
- gana-1: (Nematoda Life Stage, in situ reporter) PMID:15676072; (Nematoda Life Stage, in situ reporter) PMID:15338614
- gbas-1: (Nematoda Life Stage, in situ reporter) PMID:18629017; (Nematoda Life Stage, in situ reporter) PMID:26659249
- gck-2: (Nematoda Life Stage, in situ reporter) PMID:15338614
- gck-4: (Nematoda Life Stage, in situ reporter) PMID:15338614
- gcs-1 (Glutamate--cysteine ligase): (Nematoda Life Stage, in situ reporter) PMID:12869585
- gcst-1: (Nematoda Life Stage, in situ reporter) PMID:15338614
- gcy-1: (Nematoda Life Stage, in situ reporter) PMID:16547101
- gcy-18: (Nematoda Life Stage, in situ reporter) PMID:15338614
- gcy-28: (Nematoda Life Stage, in situ reporter) PMID:18817734; (Nematoda Life Stage, in situ reporter) PMID:16547101
- gdh-1: (Nematoda Life Stage, in situ reporter) PMID:15338614
- gei-3: (Nematoda Life Stage, in situ reporter) PMID:17244357
- gem-4: (Nematoda Life Stage, in situ reporter) PMID:14573470
- ges-1: (Nematoda Life Stage, in situ reporter) PMID:7649372
- gex-5: (Nematoda Life Stage, in situ reporter) PMID:15338614
- gfat-1: (Nematoda Life Stage, in situ reporter) PMID:15338614
- gfi-1: (Nematoda Life Stage, in situ reporter) PMID:19360127
- gfi-3: (Nematoda Life Stage, in situ reporter) PMID:20944012
- ggtb-1: (Nematoda Life Stage, in situ reporter) PMID:15338614
- gid-1: (Nematoda Life Stage, in situ reporter) PMID:15338614
- gipc-1: (Nematoda Life Stage, in situ reporter) PMID:15338614
- gipc-2 (PDZ domain-containing protein): (Nematoda Life Stage, in situ reporter) PMID:15338614
- glb-10: (Nematoda Life Stage, in situ reporter) PMID:21611156; (Nematoda Life Stage, in situ reporter) PMID:16049479
- glb-5: (Nematoda Life Stage, in situ reporter) PMID:19285466
- glc-1: (Nematoda Life Stage, in situ reporter) PMID:22301316
- glc-4: (Nematoda Life Stage, in situ reporter) PMID:15338614
- gldc-1: (Nematoda Life Stage, in situ reporter) PMID:15338614
- gldi-7: (Nematoda Life Stage, in situ reporter) PMID:15338614
- glit-1: (adult Ce, in situ reporter) PMID:29346364
- glna-1: (Nematoda Life Stage, in situ reporter) PMID:11997343
- glna-2: (Nematoda Life Stage, in situ reporter) PMID:15338614
- glo-1: (Nematoda Life Stage, immunohistochemistry) PMID:15843430
- glo-2: (Nematoda Life Stage, immunohistochemistry) PMID:22916203
- glo-3: (Nematoda Life Stage, in situ reporter) PMID:18780725
- glo-4: (Nematoda Life Stage, in situ reporter) PMID:17698012
- glod-4 (Glyoxalase 1): (Nematoda Life Stage, in situ reporter) PMID:15338614
- glrx-10 (Glutaredoxin-1): (Nematoda Life Stage, in situ reporter) PMID:15338614
- gly-12 (Alpha-1,3-mannosyl-glycoprotein 2-beta-N-acetylglucosaminyltransferase): (Nematoda Life Stage, in situ reporter) PMID:9867843
- gly-13: (Nematoda Life Stage, in situ reporter) PMID:9867843
- gly-14: (Nematoda Life Stage, in situ reporter) PMID:9867843
- gly-19: (Nematoda Life Stage, in situ reporter) PMID:11744632
- gly-3: (Nematoda Life Stage, in situ reporter) PMID:15338614
- gnrr-1: (Nematoda Life Stage, immunohistochemistry) PMID:17134503
- gob-1: (Nematoda Life Stage, in situ reporter) PMID:16197937
- golg-2: (Nematoda Life Stage, in situ reporter) PMID:24098140
- gon-1 (A disintegrin and metalloproteinase with thrombospondin motifs gon-1;Peptidase M12B domain-containing protein): (L4 larva Ce, in situ reporter) PMID:26218657
- gon-14: (Nematoda Life Stage, in situ reporter) PMID:15133127; (Nematoda Life Stage, in situ reporter) PMID:16322520
- gon-2: (Nematoda Life Stage, in situ reporter) PMID:16054081
- gos-28: (Nematoda Life Stage, in situ reporter) PMID:19624756
- got-1.2: (Nematoda Life Stage, in situ reporter) PMID:15338614
- gpa-10: (Nematoda Life Stage, in situ reporter) PMID:15338614
- gpa-12: (Nematoda Life Stage, in situ reporter) PMID:14657363
- gpa-6: (Nematoda Life Stage, in situ reporter) PMID:15338614
- gpa-7: (Nematoda Life Stage, in situ reporter) PMID:15338614
- gpb-1: (Nematoda Life Stage, immunohistochemistry) PMID:8752216
- gpc-1: (Nematoda Life Stage, in situ reporter) PMID:15338614
- gpd-2: (Nematoda Life Stage, in situ reporter) PMID:15338614; (Nematoda Life Stage, in situ reporter) PMID:23312285
- gpd-3: (Nematoda Life Stage, in situ reporter) PMID:26430702
- gpdh-1: (Nematoda Life Stage, in situ reporter) PMID:16880390
- gpdh-2: (Nematoda Life Stage, in situ reporter) PMID:16880390; (Nematoda Life Stage, in situ reporter) PMID:15338614
- gpi-1: (Nematoda Life Stage, in situ reporter) PMID:15338614
- gpn-1: (Nematoda Life Stage, in situ reporter) PMID:15338614
- gpx-1 (Glutathione peroxidase 1): (Nematoda Life Stage, in situ reporter) PMID:15338614
- gpx-5: (Nematoda Life Stage, in situ reporter) PMID:15338614
- grd-12: (Nematoda Life Stage, in situ reporter) PMID:15338614
- grd-13: (Nematoda Life Stage, in situ reporter) PMID:15338614
- grd-14: (Nematoda Life Stage, in situ reporter) PMID:15338614
- grd-16: (Nematoda Life Stage, in situ reporter) PMID:17076889; (Nematoda Life Stage, in situ reporter) PMID:15338614
- grd-8: (Nematoda Life Stage, in situ reporter) PMID:15338614
- grk-1: (Nematoda Life Stage, in situ reporter) PMID:15338614
- grl-1: (Nematoda Life Stage, in situ reporter) PMID:15338614
- grl-19: (Nematoda Life Stage, in situ reporter) PMID:15338614; (Nematoda Life Stage, in situ reporter) PMID:17076889
- grl-24: (Nematoda Life Stage, in situ reporter) PMID:15338614
- grl-25 (GRound-Like (grd related)): (Nematoda Life Stage, in situ reporter) PMID:15338614
- grl-3: (Nematoda Life Stage, in situ reporter) PMID:15338614
- grl-6: (Nematoda Life Stage, in situ reporter) PMID:15338614
- grl-7: (Nematoda Life Stage, in situ reporter) PMID:15338614
- grp-1: (Nematoda Life Stage, in situ reporter) PMID:15338614
- gsa-1: (Nematoda Life Stage, in situ reporter) PMID:9203577
- gsp-1: (Nematoda Life Stage, in situ reporter) PMID:15338614
- gsp-2 (Serine/threonine-protein phosphatase PP1-beta): (Nematoda Life Stage, RNA in situ) PMID:12837290
- gsp-4: (Nematoda Life Stage, in situ reporter) PMID:12670516
- gspd-1: (Nematoda Life Stage, in situ reporter) PMID:15338614
- gsr-1: (Nematoda Life Stage, in situ reporter) PMID:23593298; (Nematoda Life Stage, in situ reporter) PMID:27117030; 1 more
- gss-1 (Glutathione synthetase): (Nematoda Life Stage, in situ reporter) PMID:15338614
- gst-10: (Nematoda Life Stage, in situ reporter) PMID:15338614
- gst-14 (glutathione transferase): (Nematoda Life Stage, in situ reporter) PMID:26704446
- gst-33: (Nematoda Life Stage, in situ reporter) PMID:15338614
- gst-38 (glutathione transferase): (Nematoda Life Stage, in situ reporter) PMID:15338614; (Nematoda Life Stage, in situ reporter) PMID:17989133
- gst-4: (Nematoda Life Stage, in situ reporter) PMID:26430702; (Nematoda Life Stage, in situ reporter) PMID:22875284; 1 more
- gst-42: (Nematoda Life Stage, in situ reporter) PMID:16354718
- gst-5: (Nematoda Life Stage, in situ reporter) PMID:20929438
- gst-7: (Nematoda Life Stage, in situ reporter) PMID:17989133
- gstk-1: (Nematoda Life Stage, in situ reporter) PMID:19663909
- gstk-2: (Nematoda Life Stage, in situ reporter) PMID:19663909
- gsto-1: (Nematoda Life Stage, immunohistochemistry) PMID:17901115; (Nematoda Life Stage, in situ reporter) PMID:17901115
- gsto-2: (Nematoda Life Stage, in situ reporter) PMID:17989133
- gtf-2H4: (Nematoda Life Stage, in situ reporter) PMID:15338614
- gtl-1: (Nematoda Life Stage, in situ reporter) PMID:15338614; (Nematoda Life Stage, in situ reporter) PMID:16054081; 1 more
- gyg-1: (Nematoda Life Stage, in situ reporter) PMID:21611156
- H10E21.1: (Nematoda Life Stage, in situ reporter) PMID:11997343
- hadb-1: (Nematoda Life Stage, in situ reporter) PMID:15338614
- haf-2: (Nematoda Life Stage, in situ reporter) PMID:15338614
- haf-3: (Nematoda Life Stage, in situ reporter) PMID:15522294
- haf-4: (Nematoda Life Stage, in situ reporter) PMID:19403699; (Nematoda Life Stage, in situ reporter) PMID:15522294; 1 more
- haf-6 (ABC transporter ATP-binding protein;Mitochondrial potassium channel ATP-binding subunit): (Nematoda Life Stage, immunohistochemistry) PMID:16723499
- haf-7: (Nematoda Life Stage, in situ reporter) PMID:15522294; (Nematoda Life Stage, in situ reporter) PMID:15338614
- haf-9: (Nematoda Life Stage, in situ reporter) PMID:15338614; (Nematoda Life Stage, in situ reporter) PMID:15522294; 1 more
- haly-1: (Nematoda Life Stage, in situ reporter) PMID:15338614
- ham-1: (L3 larva Ce, in situ reporter) PMID:22901814
- ham-3: (Nematoda Life Stage, in situ reporter) PMID:15338614
- har-1: (Nematoda Life Stage, in situ reporter) PMID:21611156
- hasp-1: (Nematoda Life Stage, in situ reporter) PMID:18629017
- hda-1: (Nematoda Life Stage, in situ reporter) PMID:15338614
- hel-1: (all stages Ce, in situ reporter) PMID:26195740
- hex-3: (Nematoda Life Stage, in situ reporter) PMID:17636254
- hgo-1: (Nematoda Life Stage, in situ reporter) PMID:23312285; (Nematoda Life Stage, in situ reporter) PMID:15338614; 1 more
- hgrs-1: (Nematoda Life Stage, immunohistochemistry) PMID:15998324
- hid-1: (Nematoda Life Stage, in situ reporter) PMID:21115972
- him-17: (Nematoda Life Stage, in situ reporter) PMID:15338614
- hinf-1 (C2H2-type domain-containing protein): (Nematoda Life Stage, in situ reporter) PMID:15338614
- hip-1: (Nematoda Life Stage, in situ reporter) PMID:15338614; (Nematoda Life Stage, in situ reporter) PMID:21611156
- his-24: (Nematoda Life Stage, in situ reporter) PMID:15338614; (Nematoda Life Stage, in situ reporter) PMID:23312285
- his-41: (Nematoda Life Stage, in situ reporter) PMID:15338614
- his-44: (Nematoda Life Stage, in situ reporter) PMID:15338614
- his-61: (Nematoda Life Stage, in situ reporter) PMID:15338614
- his-64: (Nematoda Life Stage, in situ reporter) PMID:15338614
- his-71: (Nematoda Life Stage, in situ reporter) PMID:15338614
- hizr-1: (Nematoda Life Stage, in situ reporter) PMID:28095401
- hlh-11: (Nematoda Life Stage, in situ reporter) PMID:19855932; (postembryonic Ce, in situ reporter) PMID:22901814
- hlh-29: (Nematoda Life Stage, in situ reporter) PMID:17258327
- hlh-30: (Nematoda Life Stage, in situ reporter) PMID:15338614; (Nematoda Life Stage, in situ reporter) PMID:24882217
- hlh-34: (Nematoda Life Stage, in situ reporter) PMID:15338614
- hlh-8 (Twist-related protein): (Nematoda Life Stage, in situ reporter) PMID:15338614
- hmbx-1: (Nematoda Life Stage, in situ reporter) PMID:17244357
- hmg-1.2: (Nematoda Life Stage, in situ reporter) PMID:15338614
- hmg-11: (Nematoda Life Stage, in situ reporter) PMID:15338614
- hmg-4: (Nematoda Life Stage, expression assay) PMID:30078731; (Nematoda Life Stage, in situ reporter) PMID:17244357
- hmgr-1: (Nematoda Life Stage, in situ reporter) PMID:29599115; (Nematoda Life Stage, in situ reporter) PMID:24918786
- hmit-1.1: (Nematoda Life Stage, in situ reporter) PMID:21679696
- hmit-1.3: (Nematoda Life Stage, in situ reporter) PMID:15338614; (Nematoda Life Stage, in situ reporter) PMID:21679696
- hmp-2: (L3 larva Ce, in situ reporter) PMID:22901814
- hmt-1: (Nematoda Life Stage, in situ reporter) PMID:20221439; (Nematoda Life Stage, in situ reporter) PMID:15522294; 2 more
- hosl-1: (Nematoda Life Stage, in situ reporter) PMID:15338614
- hpd-1: (Nematoda Life Stage, in situ reporter) PMID:15338614; (Nematoda Life Stage, in situ reporter) PMID:18227072
- hphd-1: (Nematoda Life Stage, in situ reporter) PMID:15338614
- hpk-1: (L3 larva Ce, in situ reporter) PMID:29036198
- hpo-11: (Nematoda Life Stage, in situ reporter) PMID:15338614
- hpo-27: (Nematoda Life Stage, in situ reporter) PMID:15338614
- hpo-9: (adult Ce, in situ reporter) PMID:35134179; (larva Ce, in situ reporter) PMID:35134179; 1 more
- hrg-1: (Nematoda Life Stage, in situ reporter) PMID:22174408; (Nematoda Life Stage, in situ reporter) PMID:18418376; 1 more
- hrg-10: (Nematoda Life Stage, in situ reporter) PMID:36261532
- hrg-4: (Nematoda Life Stage, in situ reporter) PMID:20686661; (Nematoda Life Stage, in situ reporter) PMID:22174408
- hrg-7: (Nematoda Life Stage, in situ reporter) PMID:28581477
- hrg-9: (all stages Ce, in situ reporter) PMID:36261532
- hsb-1: (Nematoda Life Stage, in situ reporter) PMID:15338614
- hsd-2: (Nematoda Life Stage, in situ reporter) PMID:32559444
- hsf-1: (Nematoda Life Stage, in situ reporter) PMID:22265419; (Nematoda Life Stage, in situ reporter) PMID:21706021
- hsp-1: (Nematoda Life Stage, RNA in situ) PMID:7607073; (Nematoda Life Stage, in situ reporter) PMID:15338614; 1 more
- hsp-12.6: (Nematoda Life Stage, in situ reporter) PMID:23312285
- hsp-16.1: (Nematoda Life Stage, in situ reporter) PMID:1550963
- hsp-16.2: (Nematoda Life Stage, in situ reporter) PMID:23312285; (Nematoda Life Stage, in situ reporter) PMID:1550963; 1 more
- hsp-16.41: (Nematoda Life Stage, in situ reporter) PMID:1550963; (Nematoda Life Stage, in situ reporter) PMID:2121610
- hsp-16.48: (Nematoda Life Stage, in situ reporter) PMID:1550963
- hsp-3: (Nematoda Life Stage, in situ reporter) PMID:18458060; (Nematoda Life Stage, in situ reporter) PMID:26430702; 1 more
- hsp-4: (Nematoda Life Stage, in situ reporter) PMID:15338614; (Nematoda Life Stage, in situ reporter) PMID:16741121; 2 more
- hsp-6: (Nematoda Life Stage, in situ reporter) PMID:28844202; (Nematoda Life Stage, in situ reporter) PMID:15338614
- hsp-60: (Nematoda Life Stage, in situ reporter) PMID:28283579
- hsp-90: (Nematoda Life Stage, in situ reporter) PMID:19401205; (Nematoda Life Stage, in situ reporter) PMID:23746847; 2 more
- hum-1: (Nematoda Life Stage, in situ reporter) PMID:15338614
- hut-1: (Nematoda Life Stage, in situ reporter) PMID:19270184
- hyl-1 (Ceramide synthase hyl-1;TLC domain-containing protein): (Nematoda Life Stage, in situ reporter) PMID:15338614
- hyl-2: (Nematoda Life Stage, in situ reporter) PMID:19372430
- icd-1: (Nematoda Life Stage, immunohistochemistry) PMID:12944970
- icl-1: (L3 larva Ce, in situ reporter) PMID:27090086
- idh-1: (Nematoda Life Stage, in situ reporter) PMID:15338614
- idha-1 (putative isocitrate dehydrogenase): (Nematoda Life Stage, in situ reporter) PMID:15338614
- ifb-2: (Nematoda Life Stage, in situ reporter) PMID:32081918; (Nematoda Life Stage, in situ reporter) PMID:18452552; 3 more
- ifc-1 (Intermediate filament protein ifc-1): (Nematoda Life Stage, in situ reporter) PMID:32081918; (Nematoda Life Stage, immunohistochemistry) PMID:15540462
- ifc-2: (Nematoda Life Stage, in situ reporter) PMID:31207388; (Nematoda Life Stage, expression assay) PMID:32081918; 1 more
- ifd-1: (Nematoda Life Stage, in situ reporter) PMID:15540462
- ifd-2: (Nematoda Life Stage, immunohistochemistry) PMID:15540462; (Nematoda Life Stage, in situ reporter) PMID:32081918; 1 more
- ife-2: (Nematoda Life Stage, in situ reporter) PMID:20530576; (Nematoda Life Stage, in situ reporter) PMID:17277769
- ifo-1: (Nematoda Life Stage, immunohistochemistry) PMID:22510987
- ifp-1: (Nematoda Life Stage, immunohistochemistry) PMID:15540462; (Nematoda Life Stage, in situ reporter) PMID:32081918; 3 more
- igcm-1: (Nematoda Life Stage, in situ reporter) PMID:15338614
- igcm-2: (Nematoda Life Stage, in situ reporter) PMID:19341471
- iglr-2: (Nematoda Life Stage, in situ reporter) PMID:33329523
- ilys-1: (Nematoda Life Stage, in situ reporter) PMID:27525822
- ilys-2: (Nematoda Life Stage, in situ reporter) PMID:27525822
- ilys-3 (Invertebrate-type lysozyme 3): (adult Ce, in situ reporter) PMID:27525822; (larva Ce, in situ reporter) PMID:27525822; 1 more
- ilys-4: (Nematoda Life Stage, in situ reporter) PMID:27525822
- ilys-5 (lysozyme): (Nematoda Life Stage, in situ reporter) PMID:27525822
- ilys-6: (Nematoda Life Stage, in situ reporter) PMID:27525822
- ima-3: (Nematoda Life Stage, in situ reporter) PMID:31417366
- imp-1: (Nematoda Life Stage, in situ reporter) PMID:15533247; (Nematoda Life Stage, in situ reporter) PMID:15338614
- imph-1: (Nematoda Life Stage, in situ reporter) PMID:15338614
- impt-1: (Nematoda Life Stage, in situ reporter) PMID:15338614
- inf-1: (Nematoda Life Stage, RNA in situ) PMID:7607073
- ing-3: (Nematoda Life Stage, in situ reporter) PMID:19015549
- ins-1: (Nematoda Life Stage, in situ reporter) PMID:23539137; (Nematoda Life Stage, in situ reporter) PMID:33074105; 2 more
- ins-10: (Nematoda Life Stage, in situ reporter) PMID:23539137
- ins-11: (Nematoda Life Stage, in situ reporter) PMID:23539137; (Nematoda Life Stage, in situ reporter) PMID:29405821
- ins-12: (Nematoda Life Stage, in situ reporter) PMID:23539137
- ins-13: (Nematoda Life Stage, in situ reporter) PMID:23539137
- ins-15: (Nematoda Life Stage, in situ reporter) PMID:23539137
- ins-16 (INSulin related): (Nematoda Life Stage, in situ reporter) PMID:23539137
- ins-17: (Nematoda Life Stage, in situ reporter) PMID:23539137
- ins-18: (Nematoda Life Stage, in situ reporter) PMID:23539137; (Nematoda Life Stage, in situ reporter) PMID:11274053; 1 more
- ins-2: (Nematoda Life Stage, in situ reporter) PMID:23539137
- ins-21: (Nematoda Life Stage, in situ reporter) PMID:23539137
- ins-26: (Nematoda Life Stage, in situ reporter) PMID:23539137; (Nematoda Life Stage, in situ reporter) PMID:25128585
- ins-28: (Nematoda Life Stage, in situ reporter) PMID:23539137
- ins-3: (Nematoda Life Stage, in situ reporter) PMID:23539137; (Nematoda Life Stage, in situ reporter) PMID:25128585
- ins-30: (Nematoda Life Stage, in situ reporter) PMID:23539137
- ins-32: (Nematoda Life Stage, in situ reporter) PMID:23539137
- ins-33: (Nematoda Life Stage, in situ reporter) PMID:25128585; (Nematoda Life Stage, in situ reporter) PMID:23539137
- ins-34: (Nematoda Life Stage, in situ reporter) PMID:23539137
- ins-35: (dauer larva Ce, in situ reporter) PMID:26838180; (Nematoda Life Stage, in situ reporter) PMID:23539137; 2 more
- ins-36: (Nematoda Life Stage, in situ reporter) PMID:23539137
- ins-37: (Nematoda Life Stage, in situ reporter) PMID:23539137
- ins-39: (Nematoda Life Stage, in situ reporter) PMID:23539137
- ins-4: (Nematoda Life Stage, in situ reporter) PMID:25128585; (Nematoda Life Stage, in situ reporter) PMID:23539137
- ins-5: (Nematoda Life Stage, in situ reporter) PMID:23539137; (Nematoda Life Stage, in situ reporter) PMID:25128585
- ins-6: (Nematoda Life Stage, in situ reporter) PMID:23539137; (Nematoda Life Stage, in situ reporter) PMID:25128585
- ins-7: (Nematoda Life Stage, in situ reporter) PMID:23395381; (Nematoda Life Stage, in situ reporter) PMID:23539137; 2 more
- ins-8: (Nematoda Life Stage, in situ reporter) PMID:23539137
- ins-9: (Nematoda Life Stage, in situ reporter) PMID:25128585
- inx-11: (Nematoda Life Stage, in situ reporter) PMID:19621339; (Nematoda Life Stage, in situ reporter) PMID:12064609
- inx-13: (Nematoda Life Stage, in situ reporter) PMID:19621339
- inx-15: (Nematoda Life Stage, in situ reporter) PMID:19621339
- inx-16: (Nematoda Life Stage, in situ reporter) PMID:17825560; (Nematoda Life Stage, in situ reporter) PMID:19621339
- inx-17: (Nematoda Life Stage, in situ reporter) PMID:19621339
- inx-19 (Innexin-19): (Nematoda Life Stage, in situ reporter) PMID:19621339
- inx-2: (Nematoda Life Stage, in situ reporter) PMID:19621339
- inx-21: (Nematoda Life Stage, in situ reporter) PMID:19621339
- inx-3: (Nematoda Life Stage, immunohistochemistry) PMID:12679112; (Nematoda Life Stage, in situ reporter) PMID:19621339
- inx-5: (Nematoda Life Stage, in situ reporter) PMID:19621339
- inx-9: (Nematoda Life Stage, in situ reporter) PMID:15338614
- ipgm-1: (Nematoda Life Stage, in situ reporter) PMID:15234973
- ipla-1: (Nematoda Life Stage, immunohistochemistry) PMID:18497747; (Nematoda Life Stage, in situ reporter) PMID:15338614
- ipla-2: (Nematoda Life Stage, in situ reporter) PMID:24854345
- ipla-6: (Nematoda Life Stage, in situ reporter) PMID:15338614
- ipla-7: (Nematoda Life Stage, in situ reporter) PMID:11997343
- irg-4: (Nematoda Life Stage, in situ reporter) PMID:17526726
- irg-5: (Nematoda Life Stage, in situ reporter) PMID:26430702
- irg-7: (Nematoda Life Stage, in situ reporter) PMID:28196094
- irk-1: (Nematoda Life Stage, in situ reporter) PMID:22281198
- irk-2: (Nematoda Life Stage, in situ reporter) PMID:22281198
- irx-1: (Nematoda Life Stage, in situ reporter) PMID:17244357
- iscu-1: (Nematoda Life Stage, in situ reporter) PMID:33527323
- isp-1: (Nematoda Life Stage, in situ reporter) PMID:15338614
- istr-1: (Nematoda Life Stage, in situ reporter) PMID:15338614
- isw-1: (Nematoda Life Stage, in situ reporter) PMID:15338614
- isy-1: (Nematoda Life Stage, in situ reporter) PMID:29664006
- itr-1: (Nematoda Life Stage, immunohistochemistry) PMID:10610772; (Nematoda Life Stage, in situ reporter) PMID:10499793; 2 more
- itx-1: (Nematoda Life Stage, in situ reporter) PMID:21055481; (Nematoda Life Stage, immunohistochemistry) PMID:21055481
